GO term: telomeric G-quadruplex DNA binding
Species: Canis lupus familiaris
Database: Gene Ontology annotations
Description: Binding to telomeric G-quadruplex DNA structures, in which groups of four guanines adopt a flat, cyclic Hoogsteen hydrogen-bonding arrangement known as a guanine tetrad. The stacking of guanine tetrads results in G-quadruplex DNA structures in telomeres.
Identifier: GO:0061849
Parent terms: is a telomeric repeat DNA binding; is a G-quadruplex DNA binding
Aspect: molecular function
Evidence codes: IEA electronic annotation

Genes annotated directly (2):
- WRN (WRN RecQ like helicase): enables, IEA
- BLM (BLM RecQ like helicase): enables, IEA
